GO term: D-arabinose catabolic process
Species: Candida albicans SC5314
Database: Gene Ontology annotations
Description: The chemical reactions and pathways resulting in the breakdown of D-arabinose, the D-enantiomer of arabino-pentose.
Identifier: GO:0019571
Synonyms: D-arabinose breakdown; D-arabinose catabolism; D-arabinose degradation
Parent terms: is a arabinose catabolic process
Aspect: biological process
Evidence codes: IMP mutant phenotype

Genes annotated directly (1):
- ARD (Ardp): acts upstream of or within, IMP PMID:7768790
